Organism: Candida albicans SC5314
Source: Gene Ontology annotations
Aspect: cellular component
Evidence codes: IEA electronic annotation

Genes annotated directly: located in, IEA (16):
- CDC5 (polo kinase)
- SSA2 (Hsp70 family chaperone)
- HSP104 (chaperone ATPase)
- CAALFM_C700250CA (uncharacterized protein)
- MEX67 (Mex67p)
- IPL1 (aurora kinase)
- NUP85 (Nup85p)
- YCS4 (condensin subunit)
- CDC28 (cyclin-dependent serine/threonine-protein kinase)
- CDC14 (phosphoprotein phosphatase)
- RRP6 (exosome nuclease subunit)
- CAALFM_C205220CA (uncharacterized protein)
- HHT2 (histone)
- MLP1 (Mlp1p)
- CLB2 (B-type cyclin)
- HHT21 (Hht21p)

GO term: nucleolar peripheral inclusion body
Inclusion bodies located at the nucleolar periphery where several nuclear factors are reversibly aggregated and sequestered during acute heat stress or starvation.
Identifier: GO:0140602
Synonyms: nucleolar rings; NuRs
Parent terms: is a nuclear inclusion body
